FAM171B
Homo sapiens, miEAA, NPInter mature

microRNAs (36):
- hsa-miR-1179
- hsa-miR-1183
- hsa-miR-127-3p
- hsa-miR-129-2-3p
- hsa-miR-1323
- hsa-miR-138-2-3p
- hsa-miR-15a-3p
- hsa-miR-16-2-3p
- hsa-miR-183-3p
- hsa-miR-195-3p
- hsa-miR-19a-3p
- hsa-miR-19b-1-5p
- hsa-miR-19b-2-5p
- hsa-miR-200b-3p
- hsa-miR-200c-3p
- hsa-miR-2052
- hsa-miR-28-3p
- hsa-miR-3189-3p
- hsa-miR-33a-3p
- hsa-miR-4264
- hsa-miR-429
- hsa-miR-4307
- hsa-miR-499a-3p
- hsa-miR-548a-3p
- hsa-miR-548b-3p
- hsa-miR-548e-3p
- hsa-miR-548f-3p
- hsa-miR-548o-3p
- hsa-miR-548x-3p
- hsa-miR-570-3p
- hsa-miR-580-3p
- hsa-miR-593-3p
- hsa-miR-633
- hsa-miR-708-3p
- hsa-miR-892b
- hsa-miR-93-3p
